# myo-inositol import across plasma membrane

Organism: Homo sapiens
Source: Gene Ontology annotations
Aspect: biological process
Evidence codes: ISS sequence or structural similarity

The directed movement of myo-inositol from outside of a cell, across the plasma membrane and into the cytosol.

Genes annotated directly (1):
- SLC5A3 (solute carrier family 5 member 3): involved in, ISS (occurs in cardiac muscle cell)

Identifier: GO:1904679
Synonyms: myo-inositol import into cell
Parent terms: is a polyol transmembrane transport; is a myo-inositol transport; is a import across plasma membrane
